Organism: Homo sapiens
Source: Enrichr library PFOCR Pathways 2023
Set type: genes read from a pathway figure of a published paper
Resource: https://pfocr.wikipathways.org/

Genes (14):
- BAD (BCL2 associated agonist of cell death)
- BAX (BCL2 associated X, apoptosis regulator)
- ELF2 (E74 like ETS transcription factor 2)
- FAS (Fas cell surface death receptor)
- GRB2 (growth factor receptor bound protein 2)
- GSK3B (glycogen synthase kinase 3 beta)
- HSF1 (heat shock transcription factor 1)
- IRS2 (insulin receptor substrate 2)
- MDM2 (MDM2 proto-oncogene)
- MTOR (mechanistic target of rapamycin kinase)
- PDK1 (pyruvate dehydrogenase kinase 1)
- PTEN (phosphatase and tensin homolog)
- TSC1 (TSC complex subunit 1)
- TSC2 (TSC complex subunit 2)

Set: PMC3319453 F2
Study: PMC3319453
